protein deneddylation (GO:0000338)
Drosophila melanogaster, FlyEnrichr library GO Biological Process GeneRIF Predicted zscore

Set type: genes predicted for the term from their co-expression with genes already linked to it

Genes (64):
M1BP Caf1-55 sub Hen1 atms Snr1 rumi dUTPase holn1 CSN3 Su(var)205 Nlp Dcp-1 HDAC1 borr SkpA CycC tant elgi MRG15 pch2 Spc25 Cdk1 eff TFAM
Art1 Gas41 Wdr82 mago Kdm4A gammaTub23C Bub3 Hel25E CSN8 Cep135 mei-S332 Grip75 HP4 Hpf1 pont Kebab aph-1 CSN6 icln rept cav Uba2 Smn wls Sce
Gen HP1c Ref1 aurB PQBP1 Rcd-1 Su(fu) CSN1b polo His2Av san UbcE2M HDAC3 asl
